FRMD5 (Homo sapiens): relations recorded in MSigDB transcription factor motif sets

FRMD5 has its expression controlled by AR; CDX2; CEBPA; CEBPB; FOXO4; GATA1; HNF1A; JUN; LEF1; MEF2A; NF1; NR1H3; PDX1; POU3F2; REPIN1; RXRA; SP1; STAT5A; TCF3; VDR; ZEB1; ZNF384.